Organism: Drosophila melanogaster
Source: FlyEnrichr library GO Biological Process GeneRIF Predicted zscore
Set type: genes predicted for the term from their co-expression with genes already linked to it

Genes (62):
18w AGO1 Ask1 bowl Bruce Cad99C Cirl cno DCP2 Dg Dhc64C DIP2 disp dlp Dys ec ed Egfr enok fng fra fs(1)h fwd fz2 jing
Kdm2 kel klar kug Lrrk N Nrx-IV par-1 Pcf11 PDZ-GEF PlexA PlexB Polr2A pon Psi Ptp10D rhea RhoGEF2 rno Rok rols sano shg sinu Slik
spen Src42A tkv Tnks Tollo mTor ttk tud Ubr3 vari wnd Wnt5

Gene set: jump response (GO:0007630)
